# Ventricular Hypoplasia MP:0000279

Organism: Mus musculus
Source: Enrichr library MGI Mammalian Phenotype Level 4 2024
Set type: genes associated with a phenotype
Resource: http://www.informatics.jax.org/

Genes (25):
- Bmp10 (bone morphogenetic protein 10)
- Cyp51 (cytochrome P450, family 51)
- Epor (erythropoietin receptor)
- Epo (erythropoietin)
- Foxm1 (forkhead box M1)
- Gab1 (growth factor receptor bound protein 2-associated protein 1)
- Grk2 (G protein-coupled receptor kinase 2)
- Hand1 (heart and neural crest derivatives expressed 1)
- Lats2 (large tumor suppressor 2)
- Med1 (mediator complex subunit 1)
- Med24 (mediator complex subunit 24)
- Mef2c (myocyte enhancer factor 2C)
- Mospd3 (motile sperm domain containing 3)
- Naca (nascent polypeptide-associated complex alpha polypeptide)
- Nprl3 (nitrogen permease regulator-like 3)
- Pard3 (par-3 family cell polarity regulator)
- Pbrm1 (polybromo 1)
- Pitx2 (paired-like homeodomain transcription factor 2)
- Prdm16 (PR domain containing 16)
- Rxra (retinoid X receptor alpha)
- Sec24b (SEC24 homolog B, COPII coat complex component)
- Smyd1 (SET and MYND domain containing 1)
- Tab1 (TGF-beta activated kinase 1/MAP3K7 binding protein 1)
- Th (tyrosine hydroxylase)
- Ttn (titin)
